positive regulation of proteasomal protein catabolic process
Canis lupus familiaris, Gene Ontology annotations

Any process that activates or increases the frequency, rate or extent of proteasomal protein catabolic process.

Identifier: GO:1901800
Synonyms: activation of proteasome-mediated protein catabolic process; activation of proteasome-mediated protein catabolism; positive regulation of proteasome-mediated protein catabolic process; positive regulation of proteasome-mediated protein catabolism; up regulation of proteasomal protein catabolic process; up regulation of proteasome-mediated protein catabolic process
Parent terms: is a positive regulation of protein catabolic process; is a regulation of proteasomal protein catabolic process
Regulates: positively regulates proteasomal protein catabolic process
Child terms with annotated genes: positive regulation of proteasomal ubiquitin-dependent protein catabolic process (47); positive regulation of ERAD pathway (11)
Aspect: biological process
Evidence codes: IBA biological aspect of ancestor; IEA electronic annotation

Genes annotated directly (1):
- ECSCR (endothelial cell surface expressed chemotaxis and apoptosis regulator): involved in, IBA; IEA

Genes annotated directly: involved in, IEA (7):
DDRGK1 FBXW7 KCNE2 NUPR1 PPEF1 PRKN TMTC3

Further genes annotated to more specific terms (55):
SOCS4 USP13 GSK3A RNF180 ZER1 SH3RF1 PSMD10 HERPUD1 MTOR CBFA2T3 FBXW8 RNFT2 DNAJB2 PLK3 RNFT1 LRRK2 TMEM259 SGTA DVL1 TMX1 PAQR3 TRIB3 SH3RF3 PSEN1 BAG6
STUB1 PLK1 VCP CDC20B GSK3B TRIB1 HSPA1A CCDC6 FBXO22 BCAP31 RAD23A PRICKLE1 NKD2 USP5 NOP53 CDC20 DET1 FZR1 CAV1 GABARAP TRIB2 PABIR3 AXIN2 AXIN1 NUB1
SIRT6 HAMP CLU SH3RF2 SOCS5
